# abnormal positive regulation of transcription during G0

Organism: Schizosaccharomyces pombe
Source: PomBase single-locus phenotype annotations

A transcription regulation phenotype in which any process of positive regulation of transcription is abnormal during G0 phase.

Genes whose perturbation gives this phenotype (1):
- klf1 (DNA-binding transcription factor, zf-fungal binuclear cluster type Klf1): klf1delta (deletion, transcript expression level) PMID:24167631

Identifier: FYPO:0004275
Synonyms: abnormal positive regulation of cellular transcription, DNA-dependent, during G0; abnormal positive regulation of transcription during cell quiescence; abnormal positive regulation of transcription during quiescence; abnormal positive regulation of transcription, DNA-dependent, during G0; abnormal up regulation of transcription, DNA-dependent, during G0; abnormal up-regulation of transcription, DNA-dependent during G0
Parent terms: is a abnormal positive regulation of transcription
